Organism: Canis lupus familiaris
Source: Gene Ontology annotations
Aspect: biological process
Evidence codes: IBA biological aspect of ancestor; IEA electronic annotation

Genes annotated directly (6):
- EEFSEC (eukaryotic elongation factor, selenocysteine-tRNA specific): involved in, IEA
- SECISBP2 (SECIS binding protein 2): involved in, IBA; IEA
- SECISBP2L (SECIS binding protein 2 like): involved in, IEA
- SELENOF (selenoprotein F): involved in, IEA
- SEPSECS: involved in, IBA; IEA
- TRNAU1AP: involved in, IBA; IEA

GO term: selenocysteine incorporation
The incorporation of selenocysteine into a peptide; uses a special tRNA that recognizes the UGA codon as selenocysteine, rather than as a termination codon. Selenocysteine is synthesized from serine before its incorporation; it is not a posttranslational modification of peptidyl-cysteine.
Identifier: GO:0001514
Parent terms: is a translational readthrough
